# resistance to 2,2′-dipyridyl

Organism: Schizosaccharomyces pombe
Source: PomBase single-locus phenotype annotations

An increased chemical resistance phenotype observed in the vegetative growth phase of the life cycle in which cells grow in the presence of a higher concentration of 2,2′-dipyridyl than normal.

Genes whose perturbation gives this phenotype (352):
- abc2 (ATP-binding cassette glutathione S-conjugate transporter Abc2): abc2delta (deletion, cell growth assay) PMID:37787768
- acb1: acb1delta (deletion, cell growth assay) PMID:37787768
- adh4: adh4delta (deletion, cell growth assay) PMID:37787768
- aga1 (glutamate N-acetyltransferase): aga1delta (deletion, cell growth assay) PMID:37787768
- agl1: agl1delta (deletion, cell growth assay) PMID:37787768
- ain1: ain1delta (deletion, cell growth assay) PMID:37787768
- alg5: alg5delta (deletion, cell growth assay) PMID:37787768
- alm1: alm1delta (deletion, cell growth assay) PMID:37787768
- aly2: aly2delta (deletion, cell growth assay) PMID:37787768
- amk2: amk2delta (deletion, cell growth assay) PMID:37787768
- ams1: ams1delta (deletion, cell growth assay) PMID:37787768
- apl5: apl5delta (deletion, cell growth assay) PMID:37787768
- apl6: apl6delta (deletion, cell growth assay) PMID:37787768
- apn2: apn2delta (deletion, cell growth assay) PMID:37787768
- aps1: aps1delta (deletion, cell growth assay) PMID:37787768
- aps3 (AP-3 adaptor complex subunit Aps3): aps3delta (deletion, cell growth assay) PMID:37787768
- arg1 (acetylornithine aminotransferase): arg1delta (deletion, cell growth assay) PMID:37787768
- arg11: arg11delta (deletion, cell growth assay) PMID:37787768
- arg3: arg3delta (deletion, cell growth assay) PMID:37787768
- arg4: arg4delta (deletion, cell growth assay) PMID:37787768
- arg41: arg41delta (deletion, cell growth assay) PMID:37787768
- arg6: arg6delta (deletion, cell growth assay) PMID:37787768
- art1: art1delta (deletion, cell growth assay) PMID:37787768
- asn2: asn2delta (deletion, cell growth assay) PMID:37787768
- atg24: atg24delta (deletion, cell growth assay) PMID:37787768
- ath1: ath1delta (deletion, cell growth assay) PMID:37787768
- atp15: atp15delta (deletion, cell growth assay) PMID:37787768
- atp2: atp2delta (deletion, cell growth assay) PMID:37787768
- atp4: atp4delta (deletion, cell growth assay) PMID:37787768
- atp7: atp7delta (deletion, cell growth assay) PMID:37787768
- avl9 (LAlv9 family protein): avl9delta (deletion, cell growth assay) PMID:37787768
- avt5: avt5delta (deletion, cell growth assay) PMID:37787768
- azr1: azr1delta (deletion, cell growth assay) PMID:37787768
- brl2: brl2delta (deletion, cell growth assay) PMID:37787768
- btb2: btb2delta (deletion, cell growth assay) PMID:37787768
- bub1: bub1delta (deletion, cell growth assay) PMID:37787768
- bud23: bud23delta (deletion, cell growth assay) PMID:37787768
- caf1: caf1delta (deletion, cell growth assay) PMID:37787768
- cbp3: cbp3delta (deletion, cell growth assay) PMID:37787768
- cbs2: cbs2delta (deletion, cell growth assay) PMID:37787768
- ccq1: ccq1delta (deletion, cell growth assay) PMID:37787768
- ccs1: ccs1delta (deletion, cell growth assay) PMID:37787768
- chp1: chp1delta (deletion, cell growth assay) PMID:37787768
- cig2: cig2delta (deletion, cell growth assay) PMID:37787768
- cms1: cms1delta (deletion, cell growth assay) PMID:37787768
- cox19: cox19delta (deletion, cell growth assay) PMID:37787768
- cpc2: cpc2delta (deletion, cell growth assay) PMID:37787768
- cph1 (Clr6 histone deacetylase-associated PHD protein-1 Cph1): cph1delta (deletion, cell growth assay) PMID:37787768
- cps3 (zinc finger protein Cps3): cps3delta (deletion, cell growth assay) PMID:37787768
- csk1: csk1delta (deletion, cell growth assay) PMID:37787768
- cta4: cta4delta (deletion, cell growth assay) PMID:37787768
- cti1 (Cut3-interacting exosome subunit Cti1): cti1delta (deletion, cell growth assay) PMID:37787768
- ctu2: ctu2delta (deletion, cell growth assay) PMID:37787768
- cwf19: cwf19delta (deletion, cell growth assay) PMID:37787768
- cwf21: cwf21delta (deletion, cell growth assay) PMID:37787768
- cxr1: cxr1delta (deletion, cell growth assay) PMID:37787768
- cyc1: cyc1delta (deletion, cell growth assay) PMID:37787768
- cys11: cys11delta (deletion, cell growth assay) PMID:37787768
- cyt1: cyt1delta (deletion, cell growth assay) PMID:37787768
- dbl8: dbl8delta (deletion, cell growth assay) PMID:37787768
- dbs2: dbs2delta (deletion, cell growth assay) PMID:37787768
- dcd1: dcd1delta (deletion, cell growth assay) PMID:37787768
- dcn1: dcn1delta (deletion, cell growth assay) PMID:37787768
- dcw1 (mannan endo-1,6-alpha-mannosidase): dcw1delta (deletion, cell growth assay) PMID:37787768
- dpp2: dpp2delta (deletion, cell growth assay) PMID:37787768
- dsc1: dsc1delta (deletion, cell growth assay) PMID:37787768
- dsc2: dsc2delta (deletion, cell growth assay) PMID:37787768
- dsc3: dsc3delta (deletion, cell growth assay) PMID:37787768
- dsc4: dsc4delta (deletion, cell growth assay) PMID:37787768
- dsd1: dsd1delta (deletion, cell growth assay) PMID:37787768
- duf89: duf89delta (deletion, cell growth assay) PMID:37787768
- dus1: dus1delta (deletion, cell growth assay) PMID:37787768
- dus4: dus4delta (deletion, cell growth assay) PMID:37787768
- eap1: eap1delta (deletion, cell growth assay) PMID:37787768
- elc1: elc1delta (deletion, cell growth assay) PMID:37787768
- elg1: elg1delta (deletion, cell growth assay) PMID:37787768
- elp2: elp2delta (deletion, cell growth assay) PMID:37787768
- eng1: eng1delta (deletion, cell growth assay) PMID:37787768
- eos1: eos1delta (deletion, cell growth assay) PMID:37787768
- erg4: erg4delta (deletion, cell growth assay) PMID:37787768
- erh1: erh1delta (deletion, cell growth assay) PMID:37787768
- est1: est1delta (deletion, cell growth assay) PMID:37787768
- fhl1: fhl1delta (deletion, cell growth assay) PMID:37787768
- fil1: fil1delta (deletion, cell growth assay) PMID:37787768
- fma1: fma1delta (deletion, cell growth assay) PMID:37787768
- gaf1: gaf1delta (deletion, cell growth assay) PMID:37787768
- gap1: gap1delta (deletion, cell growth assay) PMID:37787768
- gas4 (1,3-beta-glucanosyltransferase Gas4): gas4delta (deletion, cell growth assay) PMID:37787768
- gdh2: gdh2delta (deletion, cell growth assay) PMID:37787768
- gef3: gef3delta (deletion, cell growth assay) PMID:37787768
- ght5: ght5delta (deletion, cell growth assay) PMID:37787768
- git11: git11delta (deletion, cell growth assay) PMID:37787768
- got1: got1delta (deletion, cell growth assay) PMID:37787768
- gpa1: gpa1delta (deletion, cell growth assay) PMID:37787768
- gpa2: gpa2delta (deletion, cell growth assay) PMID:37787768
- grx5 (monothiol glutaredoxin Grx5): grx5delta (deletion, cell growth assay) PMID:37787768
- gsa1: gsa1delta (deletion, cell growth assay) PMID:37787768
- gsk31: gsk31delta (deletion, cell growth assay) PMID:37787768
- hal4: hal4delta (deletion, cell growth assay) PMID:37787768
- ham1: ham1delta (deletion, cell growth assay) PMID:37787768
- hip3 (histone chaperone Hip3): hip3delta (deletion, cell growth assay) PMID:37787768
- hip4: hip4delta (deletion, cell growth assay) PMID:37787768
- his1 (ATP phosphoribosyltransferase): his1delta (deletion, cell growth assay) PMID:37787768
- hnt1: hnt1delta (deletion, cell growth assay) PMID:37787768
- hrd302: hrd302delta (deletion, cell growth assay) PMID:37787768
- hrr1: hrr1delta (deletion, cell growth assay) PMID:37787768
- hsp16: hsp16delta (deletion, cell growth assay) PMID:37787768
- hst4: hst4delta (deletion, cell growth assay) PMID:37787768
- ilv6: ilv6delta (deletion, cell growth assay) PMID:37787768
- ime4: ime4delta (deletion, cell growth assay) PMID:37787768
- inh1: inh1delta (deletion, cell growth assay) PMID:37787768
- ker1: ker1delta (deletion, cell growth assay) PMID:37787768
- kgd1: kgd1delta (deletion, cell growth assay) PMID:37787768
- kin1: kin1delta (deletion, cell growth assay) PMID:37787768
- knd1: knd1delta (deletion, cell growth assay) PMID:37787768
- knh2: knh2delta (deletion, cell growth assay) PMID:37787768
- laf2: laf2delta (deletion, cell growth assay) PMID:37787768
- lam2: lam2delta (deletion, cell growth assay) PMID:37787768
- lat1: lat1delta (deletion, cell growth assay) PMID:37787768
- leu1: leu1delta (deletion, cell growth assay) PMID:37787768
- loz1: loz1delta (deletion, cell growth assay) PMID:37787768
- ltv1: ltv1delta (deletion, cell growth assay) PMID:37787768
- lvs1 (beige protein 1): lvs1delta (deletion, cell growth assay) PMID:37787768
- mal3: mal3delta (deletion, cell growth assay) PMID:37787768
- mam4: mam4delta (deletion, cell growth assay) PMID:37787768
- mas5: mas5delta (deletion, cell growth assay) PMID:37787768
- mcp6: mcp6delta (deletion, cell growth assay) PMID:37787768
- mdm31: mdm31delta (deletion, cell growth assay) PMID:37787768
- med1: med1delta (deletion, cell growth assay) PMID:37787768
- med13: med13delta (deletion, cell growth assay) PMID:37787768
- mep33: mep33delta (deletion, cell growth assay) PMID:37787768
- met8: met8delta (deletion, cell growth assay) PMID:37787768
- mex67: mex67delta (deletion, cell growth assay) PMID:37787768
- mfc1: mfc1delta (deletion, cell growth assay) PMID:37787768
- mnh1: mnh1delta (deletion, cell growth assay) PMID:37787768
- mpr1 (histidine-containing response regulator phosphotransferase Mpr1): mpr1delta (deletion, cell growth assay) PMID:37787768
- mrh5: mrh5delta (deletion, cell growth assay) PMID:37787768
- mrpl44: mrpl44delta (deletion, cell growth assay) PMID:37787768
- mrt4: mrt4delta (deletion, cell growth assay) PMID:37787768
- mrx11: mrx11delta (deletion, cell growth assay) PMID:37787768
- mto1: mto1delta (deletion, cell growth assay) PMID:37787768
- mug103: mug103delta (deletion, cell growth assay) PMID:37787768
- mug125: mug125delta (deletion, cell growth assay) PMID:37787768
- mug126: mug126delta (deletion, cell growth assay) PMID:37787768
- mug147: mug147delta (deletion, cell growth assay) PMID:37787768
- mug170: mug170delta (deletion, cell growth assay) PMID:37787768
- mug176: mug176delta (deletion, cell growth assay) PMID:37787768
- mug178: mug178delta (deletion, cell growth assay) PMID:37787768
- mug24: mug24delta (deletion, cell growth assay) PMID:37787768
- mug73 (transporter mug73): mug73delta (deletion, cell growth assay) PMID:37787768
- mug8: mug8delta (deletion, cell growth assay) PMID:37787768
- mus7: mus7delta (deletion, cell growth assay) PMID:37787768
- nab3: nab3delta (deletion, cell growth assay) PMID:37787768
- nbl1: nbl1delta (deletion, cell growth assay) PMID:37787768
- nbr1: nbr1delta (deletion, cell growth assay) PMID:37787768
- ndk1: ndk1delta (deletion, cell growth assay) PMID:37787768
- nep1: nep1delta (deletion, cell growth assay) PMID:37787768
- new13: new13delta (deletion, cell growth assay) PMID:37787768
- new14: new14delta (deletion, cell growth assay) PMID:37787768
- nfs1: nfs1delta (deletion, cell growth assay) PMID:37787768
- nmd5: nmd5delta (deletion, cell growth assay) PMID:37787768
- nmt1: nmt1delta (deletion, cell growth assay) PMID:37787768
- npp1: npp1delta (deletion, cell growth assay) PMID:37787768
- nse5: nse5delta (deletion, cell growth assay) PMID:37787768
- nup60: nup60delta (deletion, cell growth assay) PMID:37787768
- nup61: nup61delta (deletion, cell growth assay) PMID:37787768
- otu2: otu2delta (deletion, cell growth assay) PMID:37787768
- pab2: pab2delta (deletion, cell growth assay) PMID:37787768
- pby1: pby1delta (deletion, cell growth assay) PMID:37787768
- pex6: pex6delta (deletion, cell growth assay) PMID:37787768
- pfa3: pfa3delta (deletion, cell growth assay) PMID:37787768
- pho2: pho2delta (deletion, cell growth assay) PMID:37787768
- pho84: pho84delta (deletion, cell growth assay) PMID:37787768
- pku80: pku80delta (deletion, cell growth assay) PMID:37787768
- pls1: pls1delta (deletion, cell growth assay) PMID:37787768
- pmk1: pmk1delta (deletion, cell growth assay) PMID:37787768
- png3: png3delta (deletion, cell growth assay) PMID:37787768
- pof15: pof15delta (deletion, cell growth assay) PMID:37787768
- pof4 (putative elongin-A Pof4): pof4delta (deletion, cell growth assay) PMID:37787768
- ppk22: ppk22delta (deletion, cell growth assay) PMID:37787768
- prp17: prp17delta (deletion, cell growth assay) PMID:37787768
- prz1: prz1delta (deletion, cell growth assay) PMID:37787768
- psk1: psk1delta (deletion, cell growth assay) PMID:37787768
- ptc2: ptc2delta (deletion, cell growth assay) PMID:37787768
- pth3: pth3delta (deletion, cell growth assay) PMID:37787768
- ptn1: ptn1delta (deletion, cell growth assay) PMID:37787768
- pub1: pub1delta (deletion, cell growth assay) PMID:37787768
- puc1 (G1 cyclin Puc1): puc1delta (deletion, cell growth assay) PMID:37787768
- puf4 (RNA-binding protein): puf4delta (deletion, cell growth assay) PMID:37787768
- pus3: pus3delta (deletion, cell growth assay) PMID:37787768
- pwi1: pwi1delta (deletion, cell growth assay) PMID:37787768
- pzh1 (serine/threonine protein phosphatase Pzh1): pzh1delta (deletion, cell growth assay) PMID:37787768
- qcr2: qcr2delta (deletion, cell growth assay) PMID:37787768
- rad2: rad2delta (deletion, cell growth assay) PMID:37787768
- rad50 (DNA repair protein Rad50): rad50delta (deletion, cell growth assay) PMID:37787768
- rax2: rax2delta (deletion, cell growth assay) PMID:37787768
- rbd2: rbd2delta (deletion, cell growth assay) PMID:37787768
- rdh54: rdh54delta (deletion, cell growth assay) PMID:37787768
- rdl2: rdl2delta (deletion, cell growth assay) PMID:37787768
- rdp1: rdp1delta (deletion, cell growth assay) PMID:37787768
- reb1: reb1delta (deletion, cell growth assay) PMID:37787768
- rec15: rec15delta (deletion, cell growth assay) PMID:37787768
- red1: red1delta (deletion, cell growth assay) PMID:37787768
- rei1: rei1delta (deletion, cell growth assay) PMID:37787768
- rex4: rex4delta (deletion, cell growth assay) PMID:37787768
- rfp1: rfp1delta (deletion, cell growth assay) PMID:37787768
- rga10: rga10delta (deletion, cell growth assay) PMID:37787768
- rga8: rga8delta (deletion, cell growth assay) PMID:37787768
- rnh202: rnh202delta (deletion, cell growth assay) PMID:37787768
- rox3: rox3delta (deletion, cell growth assay) PMID:37787768
- rpa12: rpa12delta (deletion, cell growth assay) PMID:37787768
- rpl1201 (60S ribosomal protein uL11): rpl1201delta (deletion, cell growth assay) PMID:37787768
- rpl1701: rpl1701delta (deletion, cell growth assay) PMID:37787768
- rpl1702: rpl1702delta (deletion, cell growth assay) PMID:37787768
- rpl1801: rpl1801delta (deletion, cell growth assay) PMID:37787768
- rpl2002: rpl2002delta (deletion, cell growth assay) PMID:37787768
- rpl2301: rpl2301delta (deletion, cell growth assay) PMID:37787768
- rpl2702 (60S ribosomal protein eL27): rpl2702delta (deletion, cell growth assay) PMID:37787768
- rpl2802: rpl2802delta (deletion, cell growth assay) PMID:37787768
- rpl3002: rpl3002delta (deletion, cell growth assay) PMID:37787768
- rpl3702: rpl3702delta (deletion, cell growth assay) PMID:37787768
- rpl39: rpl39delta (deletion, cell growth assay) PMID:37787768
- rpl4101: rpl4101delta (deletion, cell growth assay) PMID:37787768
- rpl4301: rpl4301delta (deletion, cell growth assay) PMID:37787768
- rpp203: rpp203delta (deletion, cell growth assay) PMID:37787768
- rps001: rps001delta (deletion, cell growth assay) PMID:37787768
- rps002: rps002delta (deletion, cell growth assay) PMID:37787768
- rps101: rps101delta (deletion, cell growth assay) PMID:37787768
- rps1101: rps1101delta (deletion, cell growth assay) PMID:37787768
- rps1102: rps1102delta (deletion, cell growth assay) PMID:37787768
- rps1401: rps1401delta (deletion, cell growth assay) PMID:37787768
- rps1501: rps1501delta (deletion, cell growth assay) PMID:37787768
- rps1502: rps1502delta (deletion, cell growth assay) PMID:37787768
- rps1701: rps1701delta (deletion, cell growth assay) PMID:37787768
- rps1902: rps1902delta (deletion, cell growth assay) PMID:37787768
- rps23: rps23delta (deletion, cell growth assay) PMID:37787768
- rps402: rps402delta (deletion, cell growth assay) PMID:37787768
- rps403: rps403delta (deletion, cell growth assay) PMID:37787768
- rps801: rps801delta (deletion, cell growth assay) PMID:37787768
- rqt3 (CUE domain-containing protein Cue3): rqt3delta (deletion, cell growth assay) PMID:37787768
- rqt4: rqt4delta (deletion, cell growth assay) PMID:37787768
- rrp2 (DNA translocase/ SUMO-targeted ubiquitin ligase E3): rrp2delta (deletion, cell growth assay) PMID:37787768
- rtf1: rtf1delta (deletion, cell growth assay) PMID:37787768
- sap18: sap18delta (deletion, cell growth assay) PMID:37787768
- sbh1: sbh1delta (deletion, cell growth assay) PMID:37787768
- scd1: scd1delta (deletion, cell growth assay) PMID:37787768
- sck2 (serine/threonine protein kinase S6K family Sck2): sck2delta (deletion, cell growth assay) PMID:37787768
- sea4: sea4delta (deletion, cell growth assay) PMID:37787768
- sep1: sep1delta (deletion, cell growth assay) PMID:37787768
- sft1: sft1delta (deletion, cell growth assay) PMID:37787768
- sgf11: sgf11delta (deletion, cell growth assay) PMID:37787768
- shd1: shd1delta (deletion, cell growth assay) PMID:37787768
- shk2: shk2delta (deletion, cell growth assay) PMID:37787768
- shu1: shu1delta (deletion, cell growth assay) PMID:37787768
- sim3: sim3delta (deletion, cell growth assay) PMID:37787768
- ski2: ski2delta (deletion, cell growth assay) PMID:37787768
- snt1: snt1delta (deletion, cell growth assay) PMID:37787768
- snx3: snx3delta (deletion, cell growth assay) PMID:37787768
- sod2: sod2delta (deletion, cell growth assay) PMID:37787768
- sod22: sod22delta (deletion, cell growth assay) PMID:37787768
- SPBC460.02c: SPBC460.02cdelta (deletion, cell growth assay) PMID:37787768
- spc19: spc19delta (deletion, cell growth assay) PMID:37787768
- spe1: spe1delta (deletion, cell growth assay) PMID:37787768
- spf38: spf38delta (deletion, cell growth assay) PMID:37787768
- spn1: spn1delta (deletion, cell growth assay) PMID:37787768
- SPOM_SPAC15A10.06: nhx1delta (deletion, cell growth assay) PMID:37787768
- SPOM_SPAC1805.16C: SPAC1805.16cdelta (deletion, cell growth assay) PMID:37787768
- SPOM_SPAC22A12.14C: SPAC22A12.14cdelta (deletion, cell growth assay) PMID:37787768
- SPOM_SPAC23C11.07: SPAC23C11.07delta (deletion, cell growth assay) PMID:37787768
- SPOM_SPAC24H6.13: SPAC24H6.13delta (deletion, cell growth assay) PMID:37787768
- SPOM_SPAC26H5.09C: SPAC26H5.09cdelta (deletion, cell growth assay) PMID:37787768
- SPOM_SPAC27E2.11C: SPAC27E2.11cdelta (deletion, cell growth assay) PMID:37787768
- SPOM_SPAC29B12.11C: SPAC29B12.11cdelta (deletion, cell growth assay) PMID:37787768
- SPOM_SPAC2C4.09: SPAC2C4.09delta (deletion, cell growth assay) PMID:37787768
- SPOM_SPAC30C2.08: SPAC30C2.08delta (deletion, cell growth assay) PMID:37787768
- SPOM_SPAC323.04 (ATPase): SPAC323.04delta (deletion, cell growth assay) PMID:37787768
- SPOM_SPAC323.07C (MatE family transporter): SPAC323.07cdelta (deletion, cell growth assay) PMID:37787768
- SPOM_SPAC3A11.11C: SPAC3A11.11cdelta (deletion, cell growth assay) PMID:37787768
- SPOM_SPAC607.02C: SPAC607.02cdelta (deletion, cell growth assay) PMID:37787768
- SPOM_SPAC683.02C: SPAC683.02cdelta (deletion, cell growth assay) PMID:37787768
- SPOM_SPAC869.01: SPAC869.01delta (deletion, cell growth assay) PMID:37787768
- SPOM_SPAC869.03C (urea transporter): SPAC869.03cdelta (deletion, cell growth assay) PMID:37787768
- SPOM_SPAC8C9.04: SPAC8C9.04delta (deletion, cell growth assay) PMID:37787768
- SPOM_SPAC9G1.08C: phi1delta (deletion, cell growth assay) PMID:37787768
- SPOM_SPAP11E10.01: SPAP11E10.01delta (deletion, cell growth assay) PMID:37787768
- SPOM_SPAP27G11.14C: SPAP27G11.14cdelta (deletion, cell growth assay) PMID:37787768
- SPOM_SPBC119.16C: den11delta (deletion, cell growth assay) PMID:37787768
- SPOM_SPBC1271.08C: SPBC1271.08cdelta (deletion, cell growth assay) PMID:37787768
- SPOM_SPBC14C8.11C: SPBC14C8.11cdelta (deletion, cell growth assay) PMID:37787768
- SPOM_SPBC1604.04 (thiamine pyrophosphate transporter): SPBC1604.04delta (deletion, cell growth assay) PMID:37787768
- SPOM_SPBC18E5.10: SPBC18E5.10delta (deletion, cell growth assay) PMID:37787768
- SPOM_SPBC1A4.04: SPBC1A4.04delta (deletion, cell growth assay) PMID:37787768
- SPOM_SPBC23G7.14: SPBC23G7.14delta (deletion, cell growth assay) PMID:37787768
- SPOM_SPBC27B12.07: SPBC27B12.07delta (deletion, cell growth assay) PMID:37787768
- SPOM_SPBC30D10.14: SPBC30D10.14delta (deletion, cell growth assay) PMID:37787768
- SPOM_SPBC405.02C: SPBC405.02cdelta (deletion, cell growth assay) PMID:37787768
- SPOM_SPBC776.06C: SPBC776.06cdelta (deletion, cell growth assay) PMID:37787768
- SPOM_SPBC8D2.18C (adenosylhomocysteinase): sah1delta (deletion, cell growth assay) PMID:37787768
- SPOM_SPBC9B6.11C (CCR4/nocturin family endoribonuclease): SPBC9B6.11cdelta (deletion, cell growth assay) PMID:37787768
- SPOM_SPBPB10D8.04C: ssu1delta (deletion, cell growth assay) PMID:37787768
- SPOM_SPBPB21E7.05: SPBPB21E7.05delta (deletion, cell growth assay) PMID:37787768
- SPOM_SPBPB2B2.14C: SPBPB2B2.14cdelta (deletion, cell growth assay) PMID:37787768
- SPOM_SPCC1259.16: SPCC1259.16delta (deletion, cell growth assay) PMID:37787768
- SPOM_SPCC126.01C: SPCC126.01cdelta (deletion, cell growth assay) PMID:37787768
- SPOM_SPCC1919.07: SPCC1919.07delta (deletion, cell growth assay) PMID:37787768
- SPOM_SPCC24B10.18: SPCC24B10.18delta (deletion, cell growth assay) PMID:37787768
- SPOM_SPCC417.12: SPCC417.12delta (deletion, cell growth assay) PMID:37787768
- SPOM_SPCC757.04: SPCC757.04delta (deletion, cell growth assay) PMID:37787768
- SPOM_SPCC794.15: SPCC794.15delta (deletion, cell growth assay) PMID:37787768
- srb11: srb11delta (deletion, cell growth assay) PMID:37787768
- sre2: sre2delta (deletion, cell growth assay) PMID:37787768
- srm1 (spermidine synthase): srm1delta (deletion, cell growth assay) PMID:37787768
- ssb3: ssb3delta (deletion, cell growth assay) PMID:37787768
- ssn6: ssn6delta (deletion, cell growth assay) PMID:37787768
- ssr3 (SWI/SNF and RSC complex subunit Ssr3): ssr3delta (deletion, cell growth assay) PMID:37787768
- ste11: ste11delta (deletion, cell growth assay) PMID:37787768
- sur2: sur2delta (deletion, cell growth assay) PMID:37787768
- swd22: swd22delta (deletion, cell growth assay) PMID:37787768
- swi2: swi2delta (deletion, cell growth assay) PMID:37787768
- sws1 (SWIM domain-containing Srs2-interacting protein 1): sws1delta (deletion, cell growth assay) PMID:37787768
- tas3: tas3delta (deletion, cell growth assay) PMID:37787768
- tco1: tco1delta (deletion, cell growth assay) PMID:37787768
- tef101: tef101delta (deletion, cell growth assay) PMID:37787768
- tef103: tef103delta (deletion, cell growth assay) PMID:37787768
- tfs1: tfs1delta (deletion, cell growth assay) PMID:37787768
- tho3: tho3delta (deletion, cell growth assay) PMID:37787768
- tip1: tip1delta (deletion, cell growth assay) PMID:37787768
- tit1: tit1delta (deletion, cell growth assay) PMID:37787768
- tma20: tma20delta (deletion, cell growth assay) PMID:37787768
- tma22 (mitochondrial translation initiation factor): tma22delta (deletion, cell growth assay) PMID:37787768
- trm401: trm401delta (deletion, cell growth assay) PMID:37787768
- trm61: trm61delta (deletion, cell growth assay) PMID:37787768
- tsf1: tsf1delta (deletion, cell growth assay) PMID:37787768
- tsr401: tsr401delta (deletion, cell growth assay) PMID:37787768
- tum1: tum1delta (deletion, cell growth assay) PMID:37787768
- ubc6: ubc6delta (deletion, cell growth assay) PMID:37787768
- ubi1: ubi1delta (deletion, cell growth assay) PMID:37787768
- ubp16: ubp16delta (deletion, cell growth assay) PMID:37787768
- ubp3: ubp3delta (deletion, cell growth assay) PMID:37787768
- ubp8: ubp8delta (deletion, cell growth assay) PMID:37787768
- ubx4: ubx4delta (deletion, cell growth assay) PMID:37787768
- utr4: utr4delta (deletion, cell growth assay) PMID:37787768
- uve1: uve1delta (deletion, cell growth assay) PMID:37787768
- vps32: vps32delta (deletion, cell growth assay) PMID:37787768
- xan1: xan1delta (deletion, cell growth assay) PMID:37787768
- yam8: yam8delta (deletion, cell growth assay) PMID:37787768
- yip3: yip3delta (deletion, cell growth assay) PMID:37787768
- yip5: yip5delta (deletion, cell growth assay) PMID:37787768
- yox1: yox1delta (deletion, cell growth assay) PMID:37787768
- yps1 (yapsin Yps1): yps1delta (deletion, cell growth assay) PMID:37787768
- zip2: zip2delta (deletion, cell growth assay) PMID:37787768
- zym1: zym1delta (deletion, cell growth assay) PMID:37787768

Identifier: FYPO:0009041
Synonyms: resistance to 2,2′-dipyridyl during vegetative growth; resistant to 2,2′-dipyridyl
Parent terms: is a increased resistance to chemical during vegetative growth
